Set: RNA splicing (GO:0008380)
Species: Caenorhabditis elegans
Database: WormEnrichr library GO Biological Process AutoRIF
Set type: genes linked to the term through PubMed papers that mention both

Genes (68):
- rpm-1 (E3 ubiquitin-protein ligase rpm-1)
- sup-12 (RRM domain-containing protein)
- pek-1 (Eukaryotic translation initiation factor 2-alpha kinase pek-1)
- cdk-1 (Cyclin-dependent kinase 1)
- sym-3 (C2 NT-type domain-containing protein)
- fem-3 (Sex-determination protein fem-3)
- exc-7 (RRM domain-containing protein)
- rsks-1 (Ribosomal protein S6 kinase beta)
- daf-12 (Nuclear hormone receptor HR3;Nuclear hormone receptor family member daf-12)
- sna-1 (Small Nuclear RNA (snRNA) Associated protein)
- cha-1 (Choline O-acetyltransferase)
- emb-4 (AAA_12 domain-containing protein;DNA2/NAM7 helicase-like C-terminal domain-containing protein;Intron-binding protein aquarius)
- oma-1 (CCCH-type zinc finger protein oma-1)
- fbf-2 (Fem-3 mRNA-binding factor 2)
- ess-2 (Splicing factor ESS-2)
- usip-1 (U6 snRNA-specific terminal uridylyltransferase)
- daf-2 (Insulin-like receptor subunit beta;Protein kinase domain-containing protein;receptor protein-tyrosine kinase)
- syd-2 (Liprin-alpha)
- smu-2 (Smu-2 suppressor of mec-8 and unc-52 protein)
- spk-1 (Serine/threonine-protein kinase spk-1)
- unc-52 (Basement membrane proteoglycan;Basement membrane-specific heparan sulfate proteoglycan core protein;Ig-like domain-containing protein)
- dlk-1 (Mitogen-activated protein kinase kinase kinase dlk-1)
- supr-1 (SUPpressor of Rpm-1)
- lev-11 (Levamisole resistant protein 11;Tropomyosin;Tropomyosin isoforms a/b/d/f;Tropomyosin isoforms c/e)
- fog-1 (RRM domain-containing protein)
- sna-2 (Small Nuclear RNA (snRNA) Associated protein)
- mrpl-36 (Ribosomal protein)
- pha-4 (Defective pharyngeal development protein 4)
- slo-1 (BK channel;Calcium-activated potassium channel slo-1)
- oma-2 (CCCH-type zinc finger protein oma-2)
- mev-1 (Succinate dehydrogenase cytochrome b560 subunit, mitochondrial)
- sfa-1 (Branchpoint-bridging protein)
- rtcb-1 (RNA-splicing ligase RtcB homolog)
- fox-1 (Sex determination protein fox-1)
- col-99 (Cuticle collagen 99;Putative cuticle collagen 99)
- lim-7 (LIM/homeobox protein lim-7)
- syd-1 (Rho GTPase-activating protein syd-1)
- raga-1 (GTP-binding protein)
- cacn-1 (Splicing factor Cactin)
- egl-15 (Myoblast growth factor receptor egl-15;receptor protein-tyrosine kinase)
- hsp-4 (Endoplasmic reticulum chaperone BiP homolog;Heat shock 70 kDa protein D)
- par-5 (14-3-3 domain-containing protein;14-3-3-like protein 1)
- egl-1 (Programmed cell death activator egl-1)
- dhc-1 (Dynein heavy chain, cytoplasmic)
- sym-4 (WD repeat-containing protein 44)
- fbn-1 (EGF-like domain-containing protein)
- sart-3 (Spliceosome associated factor 3, U4/U6 recycling protein)
- teg-1 (GYF domain-containing protein)
- fbf-1 (Fem-3 mRNA-binding factor 1)
- ceh-14 (LIM/homeobox protein ceh-14)
- xbp-1 (X-box-binding protein 1)
- alg-1 (Protein argonaute-1)
- sig-7 (Peptidyl-prolyl cis-trans isomerase sig-7)
- unc-75 (RRM domain-containing protein)
- mab-3 (Protein male abnormal 3)
- fog-2 (F-box domain-containing protein)
- cdc-25.3 (M-phase inducer phosphatase cdc-25.3)
- mec-8 (RRM domain-containing protein)
- wdr-23 (DDB1- and CUL4-associated factor 11 homolog)
- hrde-1 (Argonaute protein hrde-1)
- psf-1 (putative DNA replication complex GINS protein PSF1)
- skn-1 (BZIP domain-containing protein;Protein skinhead-1)
- lin-41 (Protein lin-41)
- rnst-2 (Ribonuclease T2 protein rnst-2)
- let-363 (Target of rapamycin homolog)
- vig-1 (Hyaluronan/mRNA-binding protein domain-containing protein)
- unc-64 (Syntaxin-1A homolog)
- daf-16 (Forkhead box protein O)
